Disease: Scheuermann's disease
Species: Rattus norvegicus
Database: Alliance of Genome Resources disease annotations
Description: An osteochondrosis that results in abnormal bone growth and curvature located in thoracic vertebral column.
Identifier: DOID:13300
Synonyms: adolescent kyphoses; Adolescent Kyphosis; juvenile kyphoses; Juvenile Kyphosis; juvenile osteochondritis of the spine; juvenile osteochondrosis of Scheurermann
Parent terms: is a kyphosis; is a Spinal Osteochondrosis
Evidence codes: IEA electronic annotation

Associated genes (2):
- Clec3b (C-type lectin domain family 3, member B): implicated via orthology, IEA based on Clec3b (Mmu)
- Nfix (nuclear factor I X): implicated via orthology, IEA based on Nfix (Mmu)
